Organism: Drosophila melanogaster
Source: Alliance of Genome Resources disease annotations
Evidence codes: IEA electronic annotation

Associated genes (1):
- Pex2 (Peroxin 2): implicated via orthology, IEA based on PEX2 (Hsa)

Disease: peroxisome biogenesis disorder 5B
A peroxisomal biogenesis disorder that is characterized by the overlapping phenotypes of neonatal adrenoleukodystrophy and infantile Refsum disease and that has material basis in homozygous or compound heterozygous mutation in the PEX2 gene on chromosome 8q21.
Identifier: DOID:0081434
Synonyms: PBD5B
Parent terms: is a autosomal recessive disease; is a peroxisomal biogenesis disorder
